Set: superficial stratum of IC
Species: Mus musculus
Database: Enrichr library Allen Brain Atlas
Set type: genes expressed above or below the brain average in a brain structure
Resource: http://www.brain-map.org/

Up-regulated or higher (301):
Abcb7, Acap1, Acsbg1, Actbl2, Acyp1, Adam12, Adam17, Adam29, Adam30, Adamts9, Adgrg6, Adh4, Aebp1, Ahnak, Amhr2, Angpt4, Ankk1, Anxa1, Apoh, Arhgap28, Arhgap5, Atm, Atp7b, Atpsckmt, B3gnt5,
Bmp2, Bst1, Btn2a2, C11ORF70, C19ORF38, C1ORF185, C2ORF61, C3ar1, Ca9, Caps2, Card11, Casp4, Casp8, Casq2, Catsperb, Cavin1, Ccin, CCL3L3, Cd163, Cd3g, Cd84, Cdc25a, Cdh19, Cecr2, Cfp,
Cidea, Cip2a, Cnot6, Col1a1, Commd8, Cpa4, Crls1, Cryba1, Crybb2, Crygc, Csf2ra, Cst5, Cst6, Cst8, CXORF23, Cxxc4, CYP4F22, Ddo, Diaph3, Dok2, Dpy19l2, Dsg4, Dydc1, Edn1, Edn2,
Ednra, Elmod2, Enam, Epgn, Ermap, Exd1, Fabp4, Fabp6, Fam180a, Fancc, Fat4, Fbxl7, Fcer2a, Fcgrt, Fgf23, Fgf7, Fgfbp1, Fgr, Foxa1, Foxd1, Frem2, Fzd6, Gdf10, Gins2, Gipc2,
Gli3, Gnat1, Gnat2, Gng13, Gpam, Gpr15, Gpr33, Gpr55, Grtp1, Gstcd, Gys2, Hacd1, Haus7, Hepacam, Hgd, HIST2H2BF, Hpx, Hsd17b6, Hyal4, Ifitm3, Ifna4, Igsf5, Il18r1, Il1f10, Il1rl1,
Itgb3bp, Kat2b, Kel, KIAA1751, KIF4A, Kitl, Klhl10, Krtap15-1, Nrl, Lcn6, Lgals4, Lhx1, Lims2, Litaf, LOC100507656, Lrig3, Lrrc19, Lrrk1, Lrtm1, Lyl1, Lyz1, Mab21l1, Mad2l2, Mcm4, Mcub,
Med1, Mei1, Minpp1, Mmp27, Mrc1, Mrgprx3-ps, MRGPRX4, Ms4a8a, Msr1, Msrb3, Mtbp, Myl2, Mynn, Myocd, Naa50, Nat8, Nek3, Nek8, Neurod1, Neurod4, Nfkb2, Nherf4, Nid1, Ninj2, Ninl,
Nkain3, Tec, Nrk, Nt5c1b, Nt5c2, Nudt13, Or10s1, Or13d1, Or1b1, OR1L6, OR3A3, Or51d1, Or51i2, Or5i1, Or8i2, Osr1, Otx2, Pals2, Parp12, Pbk, Pcdhb5, Pex7, Pfas, Pfkfb1, Pgpep1l,
Phldb2, Pigc, Pign, Pigv, Plcb2, Plcxd3, Plxdc1, Pole, Polr2c, Pou4f2, Ppp1r35, Prdm6, Prkag3, Prkd1, Prpf4, Prss27, Ptpdc1, Ptprm, Pygm, Rag2, Rasgrp2, Rdm1, Rgr, Rhbg, Ripor3,
Rnase10, Rnase12, Rnase13, Rnf111, Rnf144a, Rpe65, S100a6, Samd11, Scarf1, Sema3f, Serpina11, Serpinb12, Spic, Serpind1, Serpinh1, Sh2d1a, Slc16a9, Slc26a1, Slc2a9, Slc47a1, Slc67a1, Slc6a12, Slc6a18, Slc6a20b, SLCO1B3,
Slco2a1, SLFN12L, Sox14, Sox17, Spata22, Spata25, Spmap2l, Spo11, Spopl, Spsb2, Svopl, Taar6, Tacr2, Tbpl2, Tceal7, Tcf7l2, Tes, Thbd, Tigd2, Timp4, Tle2, Tmem45b, Tnfrsf11a, Tnfsf15, Tnfsf18,
Tpbg, Trim42, Tspan8, Tspo2, Ttn, Txndc8, Ube2e1, Ube2t, Ubqln2, Ugt3a1, Vax1, Vezf1, Vsig10l, Wbp2nl, Wdr25, Wfdc9, Wrn, Xpnpep2, Yars2, Zfp296, Zfp689, Zic3, ZNF566, Znrf4, Zscan10,
Zscan5b

Down-regulated or lower (300):
Cntfr Ocrl Cnot6l C21ORF59 Top3b C15ORF57 Usp48 Vkorc1l1 Ppcdc Tmem183a Scarb2 Eif2b4 Slc25a22 Sec24d Fkbp3 Kifap3 Nsun2 Gmfb Dnajb4 Bscl2 Gng7 Msx2 Nagk Ccnh Pcdha7
Mms19 Rps19 Hip1r Mrps28 Tomm6 Tmem242 Armc6 Ttl Trappc2l Pcyox1 Spats2 Uckl1 Dmwd Homer2 Mthfr Acads Tmem186 Csnk2a1 Eipr1 Sh3kbp1 Rin2 Tmlhe Gtf3c5 Thoc3 Mttp
Ube2q2 Noc3l Tkt Kti12 Atg16l2 Trafd1 Ift52 Dnaja4 Osgin1 Coq7 Hip1 Rc3h1 Pik3r4 ZNF25 Pcgf6 Prelid3b Fis1 Zhx1 Gabarap Mtmr6 Crh Pak1ip1 Spcs2 Pnma2 Zfp410
Cdkn2c Entpd1 Terf1 Pfdn2 Syt4 Cab39l Anln Nol3 Ccdc81 Atp5if1 Sgsm3 Aldh18a1 Utrn Kcnv2 Kin Mrps5 Stard3nl Slc25a17 Mkln1 Usp21 Zdhhc5 Cds2 Lmbrd1 Rpl18a Cox7a2
Ormdl3 Tmem50b Rab24 Cbr1 Bbs7 Golga7 Angel2 Xpr1 Bmpr2 Abhd16a Sltm ISY1-RAB43 Mrps31 Arhgdig Cntn1 Gtf2h2 Fgf3 Rab13 Smurf1 Pak3 Sgip1 Rabepk Tfcp2 Col2a1 Capza1
Gng3 Snca Cs Evi2b Poc1a Ostc Mical2 Ap3s1 Rnf121 Zdhhc20 Pcgf1 Cdc34 Nudt1 Nfatc1 Uqcrc1 Golga5 Alg2 L1cam Rad54l Mtif2 Srbd1 Sema5a Rnf130 Ube2v1 Rexo2
Tle1 Exoc7 Hand1 Idh3a Timm22 Zfp661 Cyp51 Rps21 Kcnj6 Txndc9 Heatr1 Rpn1 C6ORF203 Vps35 Cdo1 Fabp3 Arf3 Use1 C5ORF30 Trmt5 Ndufa7 Tmeff1 Fhad1 Arpc5 Coro2a
Cnot1 Ap2m1 Slc7a5 Prkag2 Vps37c Gtf3c2 Gng11 Sav1 Mrpl20 Ip6k2 Fig4 Eif2s1 Cd99l2 Myo5b Riox2 MZT2A Timcc Txndc5 Exosc2 Cmas Mpnd Trex1 Gnb2 Lrsam1 Azin1
Pafah1b2 Dbnl Lmo7 C19ORF47 Vps28 Wdr74 Fam199x Atp6v1a Ecsit Dmtf1 Cimap1d Cog2 Armc8 C19ORF43 Lime1 Glo1 Vps11 Pnpla2 Fgd2 Fdps Bbox1 Gtf2i Ilkap Comt Fah
Nmb Amfr Snrnp27 Ddx39a Hook2 Dync1li1 Get1 Dhcr7 Pkig Sec63 Isg15 Yap1 Snrpd2 Wdr47 Emd Macroh2a2 Edf1 Lig1 Cant1 Uggt2 Eef1b2 Arhgdia Arpc1a Tsen34 Ssbp4
Clip4 Psmb1 Coro1c Tmed4 Rab27b Hsd17b10 Nhp2 Bcl2l2 Alkbh8 Crim1 Cbx5 Sf3a1 Epm2aip1 Cfap68 Wnt8a Emilin2 C12ORF10 Anapc4 Trpc4ap Fads1 Snx10 Gps1 Kdg4 Rab3b Slit2
Actn4 Ubl5 Eif2b2 Caskin2 Plekha1 Ndufb9 Tsc22d1 Actg1 Get3 Morn4 Mfsd6 Kctd4 Haus8 Atp11b Ascc2 Ptdss2 Dhx30 Dlx1 Fam98c Ipo13 Cd1d1 Gtf3c6 Noc2l Kmt5c Fabp5
